microRNA set: adult behavior
Species: Homo sapiens
Database: miEAA, miRPathDB GO Biological process mature

microRNAs (1):
hsa-miR-199a-3p
